Organism: Mus musculus
Source: miEAA, GO Annotations indirect mature

microRNAs (9):
mmu-miR-3110-3p mmu-miR-335-3p mmu-miR-466f-3p mmu-miR-466l-3p mmu-miR-466q mmu-miR-467f mmu-miR-664-3p mmu-miR-669c-3p mmu-miR-6974-3p

microRNA set: NADPH regeneration (GO:0006740)
